Organism: Gallus gallus
Source: Gene Ontology annotations
Aspect: biological process
Evidence codes: IEA electronic annotation; ISS sequence or structural similarity

Genes annotated directly (3):
- ALDH1A3 (aldehyde dehydrogenase 1 family member A3): involved in, IEA
- DHRS3 (dehydrogenase/reductase 3): involved in, IEA
- ALDH1A2 (aldehyde dehydrogenase 1 family member A2): involved in, IEA; ISS

Further genes annotated to more specific terms (2):
- ALDH1A1 (aldehyde dehydrogenase 1 family member A1)
- LOC121106449 (dehydrogenase/reductase SDR family member 9-like)

GO term: retinoic acid biosynthetic process
The chemical reactions and pathways resulting in the biosynthesis of retinoic acid, one of the three components that makes up vitamin A.
Identifier: GO:0002138
Synonyms: retinoic acid anabolic process; retinoic acid biosynthesis
Parent terms: is a diterpenoid biosynthetic process; is a retinoic acid metabolic process; is a monocarboxylic acid biosynthetic process
Child terms with annotated genes: 9-cis-retinoic acid biosynthetic process (4)
